Disease: male infertility
Species: Rattus norvegicus
Database: Alliance of Genome Resources disease annotations
Description: The inability of the male to effect FERTILIZATION of an OVUM after a specified period of unprotected intercourse. Male sterility is permanent infertility.
Identifier: DOID:12336
Synonyms: male sterility; male sub-fertility; male subfertility
Parent terms: is a male reproductive system disease; is a infertility
Child terms with annotated genes: Sertoli cell-only syndrome (7); visceral heterotaxy 9 (1); visceral heterotaxy 10 (1); visceral heterotaxy 11 (1); spermatogenic failure (128); azoospermia (50); oligospermia (18); Asthenozoospermia (12); Teratozoospermia (16)
Evidence codes: IAGP association of genotype and phenotype; IEA electronic annotation; IEP expression pattern; IGI genetic interaction; IMP mutant phenotype

Associated genes (26):
- Actl7a (actin-like 7a): implicated via orthology, IEA based on ACTL7A (Hsa)
- Adamts16 (ADAM metallopeptidase with thrombospondin type 1 motif, 16): implicated, IMP PMID:24983376; IMP PMID:32037220; IMP (Adamts16<em1Bj>) PMID:24983376; 1 more
- Arl2bp (ARF like GTPase 2 binding protein): implicated via orthology, IEA based on Arl2bp (Mmu)
- Bscl2 (BSCL2 lipid droplet biogenesis associated, seipin): implicated via orthology, IEA based on Bscl2 (Mmu)
- Cabyr (calcium binding tyrosine phosphorylation regulated): implicated via orthology, IEA based on Cabyr (Mmu)
- Capza3 (capping actin protein of muscle Z-line subunit alpha 3): marker via orthology, IEA based on CAPZA3 (Hsa)
- Ccdc146 (coiled-coil domain containing 146): implicated via orthology, IEA based on Ccdc146 (Mmu)
- Cenpa (centromere protein A): implicated via orthology, IEA based on CSE4 (Sce)
- Cfap47 (cilia and flagella associated protein 47): implicated via orthology, IEA based on Cfap47 (Mmu)
- Cfap57 (cilia and flagella associated protein 57): implicated via orthology, IEA based on Cfap57 (Mmu)
- Cnot7 (CCR4-NOT transcription complex, subunit 7): marker, IEP PMID:22785219
- Cntrob (centrobin, centriole duplication and spindle assembly protein): implicated, IGI (Cntrob<hd>) PMID:19710508
- Csnk2a2 (casein kinase 2 alpha 2): implicated via orthology, IEA based on Csnk2a2 (Mmu)
- Dnaaf5 (dynein, axonemal, assembly factor 5): implicated via orthology, IEA based on Dnaaf5 (Mmu)
- Fas (Fas cell surface death receptor): marker, IEP PMID:23441449
- Fkbp6 (FKBP prolyl isomerase family member 6): implicated, IAGP PMID:12764197
- Gpx3 (glutathione peroxidase 3): marker, IEP PMID:37260555
- Kit (KIT proto-oncogene receptor tyrosine kinase): implicated, IAGP PMID:12932303
- Mthfr (methylenetetrahydrofolate reductase): implicated via orthology, IEA based on MTHFR (Hsa)
- Plau (plasminogen activator, urokinase): marker, IEP PMID:18998460
- Rnf114 (ring finger protein 114): marker via orthology, IEA based on RNF114 (Hsa)
- Scnn1a (sodium channel epithelial 1 subunit alpha): implicated, IMP PMID:18298571
- Slc6a14 (solute carrier family 6 member 14): implicated via orthology, IEA based on SLC6A14 (Hsa)
- Smad1 (SMAD family member 1): marker, IEP PMID:15704675
- Spata16 (spermatogenesis associated 16): implicated via orthology, IEA based on Spata16 (Mmu)
- Txndc8 (thioredoxin domain containing 8): marker via orthology, IEA based on TXNDC8 (Hsa)

Further genes annotated to more specific terms (176):
4933416I08Rikl, Acr, Actl9, Actl9b, Adgrg2, Agfg1, Agfg1-ps1, Ak7, Ak9, Akap3, Armc12, Armc2, Atg4d, Aurkc, Bckdk, Brdt, Catip, Catsper1, Catspert, Ccdc157, Ccdc159, Ccdc188, Ccdc34, Ccdc62, Ccin,
Cdc34, Cdc42bpa, Cdc42bpb, Cdc42bpg, Cep112, Cfap206, Cfap221, Cfap251, Cfap43, Cfap44, Cfap45, Cfap52, Cfap54, Cfap58, Cfap61, Cfap69, Cfap70, Cfap91, Cftr, Cldn2, Ct55, Ct55l1, Ct55l2, Cylc1, Ddx3,
Ddx3x, Ddx3y, Dmc1, Dmrt2, Dnah1, Dnah10, Dnah12, Dnah17, Dnah2, Dnah8, Dnali1, Dnhd1, Dpy19l2, Drc1, Dynlt2b-ps1, Dzip1, Ercc1, Esrra, Esrrb, Esrrg, Fancm, Fbxo43, Fshb, Fsip2, Ggn,
Gopc, Hnrnpl, Hsp90b1, Ift74, Iqcn, Isyna1, Kash5, Kcnu1, Klhl10, LOC120099188, LOC120099189, LOC120099190, LOC120099191, LOC120099259, LOC120099287, Lrrc23, M1ap, Mast4, Mei1, Meiob, Mlx, Mns1, Mov10l1, Msh4, Msh5,
Nanos1, Ndst1, Ndst2, Ndst3, Ndst4, Nr5a1, Nup210l, Nupr1, Pdha2, Plcz1, Pmfbp1, Pnldc1, Poc1b, Ppp2r3c, Ppp4c, Ptprd, Ptprf, Ptprs, Qrich2, Rbbp4, Rbbp4-ps2, Rbbp4l1, Rbbp7, Rnf212, Rpl10l,
Sart3, Scaper, Septin12, Septin4, Shoc1, Six6os1, Slc26a8, Snrpa1, Sohlh1, Spaca1, Spag17, Spata20, Spata22, Spef2, Spink2, Srsf6, Ssx1, Ssx2, Stag3, Stk33, Sun5, Syce1, Sycp2, Sycp3, Taf4b,
Taf7, Taf7l, Taf7l-ps1, Tdrd9, Tdrkh, Tekt3, Terb1, Terb2, Tex11, Tex14, Tex15, Tsga10, Ttc21a, Ttc29, Ube2r2, Ube2r2l2, Usp26, Usp9y, Wdr19, Xrcc2, Yipf5, Yipf7, Zfp622, Zmynd15, Zpbp,
Zswim7
